Gene set: regulation of neuron apoptotic process (GO:0043523)
Species: Danio rerio
Database: FishEnrichr library GO Biological Process 2018
Set type: genes annotated to a Gene Ontology biological process

Genes (31):
apoea apoeb bdnf birc5a birc5b cdk10 cdk5 cln3 cntf cpeb4a epas1b foxb1a foxo3a gdnfa gper1 hm13 kdm5c m17 msx1b ngfa ngfb ntf3 ogg1 park7 phf8
psenen scrt2 sppl3 tfap2b tp53 yju2
